PMC2666548__F1
Homo sapiens, Harmonizome dataset PFOCR Pathway Figure Associations 2024

Reactions and proteins of the mitochondrial FAS pathway (Pathway Figure Optical Character Recognition, )

Study: PMC2666548
Link: https://pfocr.wikipathways.org/figures/PMC2666548__F1.html
Set type: pathway
Association: protein-pathway associations extracted from figures in published literature
Measurement: association by literature curation

Genes (8):
OXSM RPP14 ACY1 PPT2 MECR MCAT AASDHPPT HTD2
